Organism: Homo sapiens
Source: Gene Ontology annotations
Aspect: biological process
Evidence codes: IBA biological aspect of ancestor; IEA electronic annotation; ISS sequence or structural similarity

Genes annotated directly (3):
- GAL3ST1 (galactose-3-O-sulfotransferase 1): involved in, IBA
- FA2H (fatty acid 2-hydroxylase): involved in, ISS; IEA
- UGT8 (UDP glycosyltransferase 8): involved in, ISS; IBA; IEA

GO term: galactosylceramide biosynthetic process
The chemical reactions and pathways resulting in the formation of galactosylceramides, any composed of a ceramide backbone covalently linked to a galactose. The galactose can be sulfated or further elongated with one more monosaccharide often a sialic acid.
Identifier: GO:0006682
Synonyms: gala-series glycosphingolipid biosynthesis; galactosylceramide anabolism; galactosylceramide biosynthesis; galactosylceramide formation; galactosylceramide synthesis
Parent terms: is a galactosylceramide metabolic process; is a glycosphingolipid biosynthetic process; is a galactolipid biosynthetic process; is a ceramide biosynthetic process
